# negative regulation of mitochondrial fusion

Organism: Candida albicans SC5314
Source: Gene Ontology annotations
Aspect: biological process
Evidence codes: IEA electronic annotation

Any process that decreases the frequency, rate or extent of merging of two or more mitochondria within a cell to form a single compartment.

Genes annotated directly (1):
- UBC8 (E2 ubiquitin-conjugating protein): acts upstream of or within, IEA

Identifier: GO:0010637
Parent terms: is a regulation of mitochondrial fusion; is a negative regulation of organelle organization; is a negative regulation of developmental process
Regulates: negatively regulates mitochondrial fusion
